3-oxo-5-alpha-steroid 4-dehydrogenase activity
Arabidopsis thaliana, Gene Ontology annotations

Catalysis of the reaction: a 3-oxo-5-alpha-steroid + acceptor = a 3-oxo-delta(4)-steroid + reduced acceptor.

Identifier: GO:0003865
Parent terms: is a steroid dehydrogenase activity, acting on the CH-CH group of donors
Child terms with annotated genes: 3-oxo-5-alpha-steroid 4-dehydrogenase (NADP+) activity (1)
Aspect: molecular function
Evidence codes: IEA electronic annotation; IGI genetic interaction

Genes annotated directly (2):
- AT1G72590 (3-oxo-5-alpha-steroid 4-dehydrogenase family protein): enables, IGI with SGD:S000001311 PMID:26628744
- DET2 (3-oxo-5-alpha-steroid 4-dehydrogenase family protein): enables, IEA
